Gene list: PMC3367549 F1
Species: Homo sapiens
Database: Enrichr library PFOCR Pathways 2023
Study: PMC3367549
Set type: genes read from a pathway figure of a published paper
Resource: https://pfocr.wikipathways.org/

Genes (12):
BAD, FGFRL1, ETV4, ETV5, GRB2, GAB1, JUN, CDC42, RAF1, FOS, PDK1, FRS2
